# establishment of skin barrier (GO:0061436)

Organism: Rattus norvegicus
Source: miEAA, GO Annotations indirect mature

microRNAs (5):
- rno-miR-133a-5p
- rno-miR-135a-5p
- rno-miR-146a-5p
- rno-miR-146b-5p
- rno-miR-34a-5p
